PMC9528698-NIHMS1835045-supplement-Supp Table 21 5.xlsx-TTN control-Gene TTN
Homo sapiens, Enrichr library Rummagene kinases

Study: PMC9528698
Set type: gene sets mined from supplementary tables of open-access papers
Resource: https://rummagene.com/

Genes (373):
ABCA3, ABLIM1, ABLIM3, ABO, ACTA1, ADAMTS16, ADAMTSL1, ADCY2, ADRA1B, AFF3, AGMO, AGPS, AKAP13, AKT3, ALG10, ALG10B, ANKRD28, ANXA5, AOPEP, APBB2, ARHGAP10, ARHGAP22, ARHGAP26, ARHGEF26, ARHGEF7,
ARL15, ASAP1, ASAP2, ASCC3, ASPN, ATG2B, ATOSA, ATP10A, ATP10D, ATP9A, ATXN1, AUH, AUTS2, BACH2, BCAT1, BICC1, BICD1, BMAL1, BMP4, BMP6, BNIP3L, BOC, C2CD5, CACNA1C, CADM1,
CARMIL1, CCDC171, CCDC68, CCDC7, CCN2, CCND3, CCNG2, CD109, CDH11, CDH13, CDH2, CDK8, CENPE, CEP290, CERS6, CFH, CHST7, CLMN, CMYA5, CNKSR2, CNTN4, COBLL1, COL4A1, COL4A2, COL8A1,
COLEC12, COLGALT2, CORIN, CPEB3, CPEB4, CRACD, CRADD, CREB3L4, CRIM1, CRPPA, CSAD, CTIF, CTPS2, CUL4B, CYS1, DAPK1, DAPK2, DDX60, DENND1A, DENND4C, DENND6A, DERA, DGKH, DIP2C, DMTF1,
DOCK11, DOCK5, DOCK9, DST, DTX4, DYNC2LI1, DYRK2, EDNRA, EEF2K, EFHD1, ELF1, ENOX2, ETV1, EVI5, F2R, FAM117B, FAXDC2, FBN2, FBXO38, FBXO42, FCHO2, FCHSD2, FGD4, FGF14, FHDC1,
FHIT, FIGN, FMNL2, FMO3, FN1, FNIP2, FOXO3, FOXP1, GAB1, GALNT13, GALR1, GATA6, GLIS1, GPCPD1, GPI, GPR137B, GRB10, HEG1, HERC3, HEY1, HMGCLL1, HPGD, HS3ST3B1, HS6ST2, HTR4,
HTT, ICA1L, IGF1R, IGFBP2, IL16, IL1RAPL1, INMT, INPP4A, INPP5A, INSR, IQGAP2, IQSEC3, IRAK3, IRS1, IRS2, ITGA1, ITGA10, ITGAV, ITGB5, ITGB8, KALRN, KCNAB1, KDM1A, KDM3A, KIAA0586,
KIAA0825, KIF13B, KIF5C, KIRREL3, KLF12, KLF2, KLF3, KLF7, KLHDC10, KLHL24, KLHL29, KLHL32, LAMB1, LDLRAD4, LRMDA, LRRC17, LRRK2, LTBP2, MAMDC2, MAP1B, MAP2, MAP3K3, MAP3K5, MAP4K5, MAP6,
MAPK8, MBNL2, MED13L, MEOX2, MICAL2, MINDY3, MME, MOB3B, MOXD1, MRTFA, MTMR14, MTSS1, MTUS1, MUSK, MXI1, MYO1D, N4BP2L1, NADK, NAV2, NCOA2, NDC80, NEO1, NFATC2, NFKBIZ, NIBAN1,
NLRP1, NMD3, NNMT, NOX4, NPAS3, NPPB, NRG3, NRXN3, NTF3, OGA, OGFRL1, OMD, OSBPL6, PAG1, PAPLN, PARD3B, PCOLCE2, PCSK5, PCSK6, PDGFA, PDZD2, PDZRN4, PEAK1, PELI1, PHACTR1,
PI15, PI16, PIK3CA, PIWIL4, PLAGL1, PLCB4, PLEKHA1, PLEKHH2, PLSCR4, PLXDC2, PLXNA2, PMEPA1, POC1B, PODN, POLR2A, POSTN, PPM1B, PPP1CB, PREX2, PRICKLE2, PRKX, PRKY, PRR16, PRTG, PTPDC1,
PTPN13, PTPN9, PTPRE, PTPRG, PTPRM, RAB8B, RAD51B, RADIL, RANBP17, RANBP9, RAPGEF2, RASAL2, REPS1, RETREG1, RFTN2, RGL1, RGS11, RHOBTB3, RNF115, RNF144A, ROR1, RPS6KA2, SCN7A, SEPTIN11, SESN1,
SESN3, SGCD, SGIP1, SH3RF3, SHISA6, SHROOM3, SHROOM4, SIX4, SLC22A15, SLC25A45, SLC44A1, SLCO3A1, SMAD7, SNCAIP, SORBS1, SORBS3, SORT1, SP110, SPECC1, SPRED2, SPSB1, SRGAP2, SSX2IP, STK17B, STK38,
SULF1, SUSD4, SVEP1, SYNE1, SYNPO2, SYT17, SYTL4, TBC1D1, TCP11L1, TCP11L2, TENM4, TFDP2, THBS4, THSD4, TIPARP, TLL2, TMEM131L, TMEM132C, TMEM144, TMEM204, TMEM232, TMEM50B, TMEM71, TNS3, TPD52L1,
TRIO, TSC22D3, TXNIP, UACA, UBAP2, UBE2H, USP40, USP53, USP54, UTRN, VIPR2, WARS2, WDR48, WFDC10A, WFDC10B, WWC2, ZBTB16, ZFAND5, ZMAT1, ZNF235, ZNF438, ZNF704, ZPLD1
